Relations of Homo sapiens PRDM10 in curated interaction databases, through Pathway Commons

PRDM10 interacts with ABT1 (BioGRID) [PMID 33961781]; BAP1 (BioGRID) [PMID 20805357]; BHLHA15 (IntAct/BioGRID) [PMID 28514442, 33961781]; C9orf78 (BioGRID) [PMID 35241646]; CASQ2 (IntAct/BioGRID) [PMID 26186194, 28514442, 33961781]; CBX3 (BioGRID) [PMID 33961781]; CD44 (IntAct/BioGRID) [PMID 28514442, 33961781]; CD6 (BioGRID) [PMID 33961781]; CHMP6 (IntAct/BioGRID) [PMID 30021884]; CUL1 (IntAct/BioGRID) [PMID 21145461]; DAXX (BioGRID) [PMID 33961781]; ESR2 (BioGRID) [PMID 29509190]; FOXK2 (IntAct/BioGRID) [PMID 25609649]; GLI4 (BioGRID) [PMID 33961781]; GPC3 (BioGRID) [PMID 33961781]; GRHL1 (IntAct) [PMID 35013237]; H1-1 (BioGRID) [PMID 33961781]; H1-2 (BioGRID) [PMID 33961781]; H1-3 (BioGRID) [PMID 33961781]; H1-6 (IntAct/BioGRID) [PMID 28514442]; H1-7 (BioGRID) [PMID 33961781]; H2AC20 (BioGRID) [PMID 33961781]; H2AC4 (BioGRID) [PMID 33961781]; H2AC8 (BioGRID) [PMID 33961781]; IL7R (BioGRID) [PMID 33961781].
PRDM10 interacts with KRR1 (BioGRID) [PMID 33961781]; LARP7 (BioGRID) [PMID 33961781]; LIN28A (BioGRID) [PMID 33961781]; NEIL1 (BioGRID) [PMID 33961781]; NPM1 (BioGRID) [PMID 35271311]; OASL (BioGRID) [PMID 33961781]; PDCD2 (BioGRID) [PMID 33961781]; PPAN (IntAct/BioGRID) [PMID 28514442, 33961781]; PRDM5 (IntAct/BioGRID) [PMID 28514442, 33961781]; PRICKLE3 (IntAct/BioGRID) [PMID 28514442, 33961781]; PRKRA (BioGRID) [PMID 33961781]; RAP1GDS1 (IntAct/BioGRID) [PMID 28514442, 33961781]; RARA (BioGRID) [PMID 35271311]; REL (IntAct/BioGRID) [PMID 25416956]; REXO4 (BioGRID) [PMID 33961781]; RNPS1 (BioGRID) [PMID 33961781]; RPL13 (BioGRID) [PMID 33961781]; RPL23A (BioGRID) [PMID 33961781]; RPL31 (BioGRID) [PMID 33961781]; RPL7A (BioGRID) [PMID 33961781]; RPLP0 (BioGRID) [PMID 33961781]; RPS10 (BioGRID) [PMID 33961781]; RPS16 (BioGRID) [PMID 33961781]; RPS3 (BioGRID) [PMID 33961781]; RPS6 (BioGRID) [PMID 33961781].
PRDM10 interacts with RPS9 (BioGRID) [PMID 33961781]; SDC1 (IntAct/BioGRID) [PMID 28514442, 33961781]; SDC2 (IntAct/BioGRID) [PMID 28514442, 33961781]; SDC4 (BioGRID) [PMID 33961781]; SNRNP40 (BioGRID) [PMID 37689310]; SRSF4 (BioGRID) [PMID 33961781]; SRSF5 (BioGRID) [PMID 33961781]; SRSF6 (BioGRID) [PMID 33961781]; TMEFF1 (IntAct/BioGRID) [PMID 26186194, 28514442, 33961781]; VIRMA (BioGRID) [PMID 29507755]; WDR77 (BioGRID) [PMID 28977470]; YBX2 (BioGRID) [PMID 33961781]; ZCCHC10 (BioGRID) [PMID 33961781]; ZNF346 (BioGRID) [PMID 33961781].